# LATERAL VENTRICLE TEMPORAL HORN VOLUME

Organism: Homo sapiens
Source: Enrichr library GWAS Catalog 2025
Set type: genes mapped to variants associated with a trait
Resource: https://www.ebi.ac.uk/gwas

Genes (20):
- HOMER1 (homer scaffold protein 1)
- UGT1A8 (UDP glucuronosyltransferase family 1 member A8)
- SEMA3E (semaphorin 3E)
- GSG1L (GSG1 like)
- PTPRM (protein tyrosine phosphatase receptor type M)
- CSMD1 (CUB and Sushi multiple domains 1)
- KIAA0513 (KIAA0513)
- RAPGEF4 (Rap guanine nucleotide exchange factor 4)
- COL15A1 (collagen type XV alpha 1 chain)
- NOS1AP (nitric oxide synthase 1 adaptor protein)
- MAP9 (microtubule associated protein 9)
- SPATA16 (spermatogenesis associated 16)
- ACO1 (aconitase 1)
- DIP2C (DIP2 acetate--CoA ligase C (putative))
- PLCB1 (phospholipase C beta 1)
- GRAMD1C (GRAM domain containing 1C)
- CPZ (carboxypeptidase Z)
- NRXN1 (neurexin 1)
- STK32A (serine/threonine kinase 32A)
- COL11A1 (collagen type XI alpha 1 chain)
